p21
Homo sapiens, Harmonizome dataset GeneRIF Biological Term Annotations

Set type: biological term
Association: gene-biological term associations from literature-supported statements describing functions of genes
Measurement: association by literature curation

Genes (356):
ABCB1 ABL1 ACACA ADAM17 AGER AKT1 AKT2 ALCAM AMD1 ANKHD1 ANP32CP APC APEX1 APOE APTR AR ARID1A ATF3 ATM AURKA AURKB AXL BAX BBC3 BCCIP
BCL11B BCL2 BCL2L1 BGN BIRC5 BMP2 BMP4 BMPR1A BRAP BRCA1 BRCA2 CASK CASP2 CASP3 CASP8 CAV1 CCND1 CCND3 CCNE1 CD200R1 CD247 CD34 CDC25A CDH1 CDH2
CDK1 CDK11A CDK2 CDK4 CDK6 CDK7 CDKN1A CDKN1B CDKN1C CDKN2A CDKN2B CDKN3 CDT1 CDX2 CELF1 CHEK1 CHEK2 CIP2A CIZ1 CLIC2 CLU CRYAB CTNNB1 CUL4A DDB1
DDX3X DEFB103B DIXDC1 DLC1 DLL1 DNMT3A DNMT3B DOK2 DRD1 DRD2 DTL DUS2 DUX4L1 DYRK1A E2F1 ECRG4 EGFR EGR1 EHMT2 ELAVL1 ELAVL2 ELAVL4 ELK1 ELOA ENG
EP300 EP400 ERBB2 ERBB3 ERCC2 ESR2 EZH2 FAS FASLG FHL2 FKBPL FLG FMN2 FOS FOXA1 FOXA2 FOXM1 FOXO1 FOXP3 GADD45A GATA1 GNL3 GNL3L GP6 GPER1
GRB7 GSK3B GUCY2C H2AX H2AZ1 HDAC1 HDAC4 HDAC7 HGF HIF1A HLA-DQA1 HMMR HNRNPK HOTAIR HRAS HSPB1 HTRA2 ID1 ID2 ID3 IDH1 IFI27 IGF1 IKBKB IKZF1
ING1 ING2 INS IRF1 IRF5 JUN KAT2B KAT5 KAT6A KDM1A KIT KL KLF4 KLF6 KLLN KRAS LATS2 LBH LCN1 LGALS1 LGALS3 LGALS8 LGALS9 LIN28A LMNA
LRR1 MAP2K1 MAP2K2 MAP3K7 MAP4K1 MAPK1 MAPK14 MAPK3 MAPK6 MAPK8 MAZ MDM2 MDM4 MECOM MEOX2 MIR106B MIR17 MIR182 MIR183 MIR20A MIR22 MIR224 MIR27A MIR302A MIR302B
MIR302C MIR31 MIR34A MIR93 MIR96 MITF MKI67 MKRN1 MMP1 MMP14 MSRB3 MSTN MTA1 MTOR MUC2 MUC5AC MYC MYOCD NECTIN4 NEWENTRY NF2 NFKB1 NFYA NGB NLRP3
NOTCH1 NOTCH3 NPM1 NSA2 NUMA1 ODC1 OGG1 PAK1 PAK2 PARP1 PBK PBRM1 PCBP1 PCNA PGR PIK3CG PIM1 PKD1 PKD2 PLAGL1 PLD1 PLD2 PLK1 POGLUT1 POLD2P1
PPARD PPARG PPP1R13B PPP1R13L PPP1R1C PRKAA1 PRKCA PRKCB PRKCD PRKDC PRMT6 PRTN3 PSMD9 PTEN PTGS2 PTP4A3 PTPA RASA1 RB1 RB1CC1 RBBP8 RBL2 RBM24 RBM38 RCHY1
RNF115 RNF126 RPL3 RPS6KB1 RUNX3 S100A11 SALL2 SELENOW SERINC2 SET SFN SIRT1 SKP2 SMAD2 SMAD4 SMAD7 SMARCA4 SMARCB1 SNW1 SOX9 SP1 SP4 SPRY1 SRC SRPRB
SSBP1 STAT1 STAT3 STAT6 STK11 SUMO1 SUV39H1 TAF1 TBPL1 TBX2 TCEAL1 TCF3 TCF7 TERT TFAP2A TFAP2C TFAP4 TFF1 TFF3 TGFB1 TIMP3 TMPRSS11A TNF TNFSF10 TOP3A
TP53 TP53INP1 TP63 TP73 TPT1 TRERF1 TRIM28 TRIM3 TRIM39 TSG101 TSPYL2 TWIST1 UBE2G1 UBE2L6 UHRF1 UQCC1 USP22 VEGFA XRCC1 XRCC5 YWHAG YWHAQ ZBTB16 ZBTB17 ZBTB2
ZBTB49 ZBTB5 ZEB1 ZMAT3 ZNF148 ZNF57
